GTF2E2
Homo sapiens, miEAA, miRTarBase mature

microRNAs (20):
hsa-miR-30a-5p hsa-miR-7703 hsa-miR-19a-5p hsa-miR-4325 hsa-miR-557 hsa-miR-4724-5p hsa-miR-100-3p hsa-miR-30e-5p hsa-miR-30d-5p hsa-miR-19b-2-5p hsa-miR-6500-3p hsa-miR-548av-3p hsa-miR-2052 hsa-miR-548g-3p hsa-miR-19b-1-5p hsa-miR-766-3p hsa-miR-30b-5p hsa-miR-8081 hsa-miR-507 hsa-miR-30c-5p
